GO term: insulin catabolic process
Species: Sus scrofa
Database: Gene Ontology annotations
Description: The chemical reactions and pathways resulting in the breakdown of insulin.
Identifier: GO:1901143
Synonyms: insulin breakdown; insulin catabolism; insulin degradation
Parent terms: is a protein catabolic process; is a insulin metabolic process
Aspect: biological process
Evidence codes: IBA biological aspect of ancestor; IEA electronic annotation; ISS sequence or structural similarity

Genes annotated directly (3):
- CELA2 (chymotrypsin like elastase 2): involved in, ISS; IBA
- CTSD (cathepsin D): involved in, IEA
- IDE (insulin degrading enzyme): involved in, IBA
